ZBTB5 (Homo sapiens): relations recorded in MSigDB transcription factor motif sets

ZBTB5 has its expression controlled by EGR1; FOXF2; MYC; NF1; NRF1; PAX4; REL; RELA; SP1; ZBTB14; ZEB1.